# glutamate decarboxylase activity

Organism: Xenopus laevis
Source: Gene Ontology annotations
Aspect: molecular function
Evidence codes: IEA electronic annotation

Catalysis of the reaction: L-glutamate = 4-aminobutanoate + CO2.

Genes annotated directly (2):
- gad1.S (glutamate decarboxylase 1 S homeolog): enables, IEA
- gad1.L (glutamate decarboxylase 1 L homeolog): enables, IEA

Identifier: GO:0004351
Parent terms: is a carboxy-lyase activity
